# VRK3

Organism: Homo sapiens
Source: miEAA, NPInter mature

microRNAs (28):
hsa-miR-129-5p, hsa-miR-144-3p, hsa-miR-145-3p, hsa-miR-186-3p, hsa-miR-195-3p, hsa-miR-199a-5p, hsa-miR-199b-5p, hsa-miR-216a-3p, hsa-miR-3129-5p, hsa-miR-3184-3p, hsa-miR-3529-5p, hsa-miR-3681-3p, hsa-miR-378a-5p, hsa-miR-378b, hsa-miR-378c, hsa-miR-378d, hsa-miR-378e, hsa-miR-378f, hsa-miR-378h, hsa-miR-378i, hsa-miR-379-3p, hsa-miR-422a, hsa-miR-423-5p, hsa-miR-489-3p, hsa-miR-5195-3p,
hsa-miR-665, hsa-miR-6884-5p, hsa-miR-9-5p
